Organism: Homo sapiens
Source: ChEA3 tissue library, pancreas
Content: genes co-expressed with the factor in samples of this tissue

Co-expressed genes (300):
ANKRD54 ECHDC2 GUSBP2 LRP5L AMT PPP1R3E MRNIP RGS11 MATCAP1 RP11-574K11.31 FAAH WDR73 EGFL7 ELMOD3 TRMT10B TEN1-CDK3 CCDC159 RP11-124L9.1 SCAND2P COQ4 DRC3 TMEM145 CATSPER2 PNPLA7 A1BG
TTC21A SLC2A11 CFAP410 NEIL1 TMEM175 RIC3 FAM153CP SNTG1 TP53I13 DPH1 NEK8 C21orf58 ZNF875 NSUN5P2 HSD11B1L BICDL1 ZFAND2B ZNF846 WDR13 TSGA10 APBB3 AGAP6 CES4A TRIM52 PTCD1
IFT172 CENATAC CCDC57 ZBTB48 TMEM80 EXOG FHIT TMEM234 NPDC1 CCDC24 GFOD2 VPS28 ZNF439 CRELD1 MZF1 GTF2IRD2B EPOR ACACB SPRYD4 SYNE4 AP4M1 TTLL3 C19orf25 DUSP28 SLC60A2
RP11-33B1.1 RABL2B FBXL2 STAG3L2 ZMAT1 CDRT4 NISCH GUSBP3 UBXN11 ZNF7 MPPE1 MSH5-SAPCD1 OSGEP HDAC6 PILRB GABBR1 UBAP1L NPM2 ZDHHC24 FAM227A DTX3 HOPX P4HTM ZNF529 DALRD3
MTMR9LP CLUHP3 QTRT1 SGSM2 SUOX NRDE2 ZNF814 CARF C17orf75 URGCP RBM5 BRICD5 CHKB-CPT1B FASTK ZNF250 LMF1 ZNF862 PLA2G6 ZNF785 SNED1 PHKG2 IL11RA ZNF791 SLC71A3P C2orf92
MUM1 MAGIX PHYKPL SDR39U1 RASA4B ANKS3 GTF2IRD2 CAPS COG7 CHKB TMEM86B TSPOAP1 GGA1 CH17-472G23.2 HOOK2 WASH6P USHBP1 CDK10 RAB17 SRRM3 ANKRD39 RP11-106M3.2 COX19 C8orf44 NPIPA7
YJU2B CYP2D6 SPACA6 LUC7L NPIPB3 AC109486.1 LCN12 RMND5B IL17RC ENDOV POU6F1 TRMU RPSAP36 RPP14 EFHC1 ADAMTS13 CEACAM19 WASH2P DNAAF1 SPPL2B CCS KCTD13 RHPN1 AGO3 ULK3
RHBDD3 WBP1 MCRIP1 AF111168.1 ZNF266 CCDC157 ZNF671 TUBGCP6 ZNF135 ZNF337 BEX2 PPP1R16A PHLDB3 ATG16L2 ZNF324 ZACN AKAP8L GALT PINLYP TRPT1 ZFTRAF1 CATIP RP5-966M1.6 HSD17B14 WDR6
THAP7 PHKG1 HEMK1 HAP1 SEPTIN7P2 LRRC37BP1 DMAP1 RABL2A CROCCP3 DPP7 RAB4B C3orf62 ACAP3 NAIP ZFP14 ZNF554 SLC26A11 DET1 ATAD3C ICA1L ORAI2 ARSG WDR83 STAG3L3 C2orf81
MAMDC4 HERC2P9 SAP25 KIF12 SZT2 CEP164 MRPS25 SH2B1 CROCC SLC66A1 TNS2 LRRC37A2 RP11-468E2.4 NDUFS7 RPAIN PLXNB1 RP4-583P15.15 FUZ TUBG2 SPATA33 ZNF891 TMEM266 NOTCH4 TLE2 RIMS2
SMARCD3 BORCS8 OGFOD3 MAN2C1 ARL17B N4BP2L2 LRIG2 YIPF4 CPT1B ZNF557 GMPPB AGAP5 LY6G5B ASIC3 ZBTB8A SPSB3 ZNF713 DENND6B SCRN2 PHPT1 AP1G2 CPT1C CRYZL1 PRICKLE4 AC008810.1
AL135745.1 ZNF789 ZBTB3 SH3GL1P3 ZNF133 SYT17 PPFIA3 TSLIG3C TMEM74B MAPK8IP3 ZNF793 STOML1 NME3 SCAPER RP11-579O24.1 AKAP9 MST1 SPAG16 RP11-949J7.8 PLXDC1 RP3-449O17.1 ZNF556 HEXD ZNG1E ZNF692

Transcription factor: ZNF497 (zinc finger protein 497)
